intermediate filament binding
Sus scrofa, Gene Ontology annotations

Binding to an intermediate filament, a distinct elongated structure, characteristically 10 nm in diameter, that occurs in the cytoplasm of higher eukaryotic cells. Intermediate filaments form a fibrous system, composed of chemically heterogeneous subunits and involved in mechanically integrating the various components of the cytoplasmic space.

Identifier: GO:0019215
Parent terms: is a binding
Child terms with annotated genes: keratin filament binding (3)
Aspect: molecular function
Evidence codes: IEA electronic annotation

Genes annotated directly: enables, IEA (4):
PKP2, MTM1, EPPK1, NES

Further genes annotated to more specific terms (2):
- KRT74 (keratin 74)
- SACK1H (scaffolding CK1 anchoring protein H)
